Organism: Homo sapiens
Source: Enrichr library Rummagene signatures
Set type: gene sets mined from supplementary tables of open-access papers
Resource: https://rummagene.com/

Labelled up (22):
- MEF2D (myocyte enhancer factor 2D)
- TBX5 (T-box transcription factor 5)
- BPTF (bromodomain PHD finger transcription factor)
- WT1 (WT1 transcription factor)
- MAZ (MYC associated zinc finger protein)
- IRF8 (interferon regulatory factor 8)
- KLF4 (KLF transcription factor 4)
- FOXF1 (forkhead box F1)
- STAT2 (signal transducer and activator of transcription 2)
- TCF12 (transcription factor 12)
- EPAS1 (endothelial PAS domain protein 1)
- RREB1 (ras responsive element binding protein 1)
- MEF2A (myocyte enhancer factor 2A)
- FOXC2 (forkhead box C2)
- SPI1 (Spi-1 proto-oncogene)
- FUBP1 (far upstream element binding protein 1)
- SP4 (Sp4 transcription factor)
- FOXJ3 (forkhead box J3)
- MYF6 (myogenic factor 6)
- FOXO3 (forkhead box O3)
- FOXD3 (forkhead box D3)
- ELF2 (E74 like ETS transcription factor 2)

Gene list: PMC4931446-srep29046-s12.xls-79 Genes MEME-50 Genes AMD Up Compared To Shuffled
Study: PMC4931446
